Therapeutic Target Database, successful target

Drugs by highest clinical status
Approved: Fostemsavir (inhibitor)
Phase 3: AIDSVAX
Phase 1: Multi-envelope HIV vaccine
Discontinued in Phase 2: BMS-488043 (modulator); Pro 542 (modulator)
Preclinical: PF-821385 (inhibitor)
Investigative: CD4 red blood cell electroinsertion (modulator)

Function: Transmembrane protein gp41: Acts as a class I viral fusion protein. Under the current model, the protein has at least 3 conformational states: pre-fusion native state, pre-hairpin intermediate state, and post-fusion hairpin state. During fusion of viral and target intracellular membranes, the coiled coil regions (heptad repeats) assume a trimer-of-hairpins structure, positioning the fusion peptide in close proximity to the C- terminal region of the ectodomain. The formation of this structure appears to drive apposition and subsequent fusion of viral and target cell membranes. Complete fusion occurs in host cell endosomes and is dynamin-dependent, however some lipid transfer might occur at the plasma membrane. The virus undergoes clathrin- dependent internalization long before endosomal fusion, thus minimizing the surface exposure of conserved viral epitopes during fusion and reducing the efficacy of inhibitors targeting these epitopes. Membranes fusion leads to delivery of the nucleocapsid into the cytoplasm.
Synonyms: Env polyprotein gp120 (33-511)
Gene: HIV gp120
Target: Human immunodeficiency virus Envelope glycoprotein gp120 (HIV gp120)
